DPAGT1-CDG ORPHA:86309
Homo sapiens, Enrichr library Orphanet Augmented 2021

Set type: genes associated with a disease
Resource: http://www.orphadata.org/

Genes (101):
AAAS, AAR2, ACTL6A, AHCY, AIMP2, ALG1, ALG3, ALG8, APEX2, ATIC, AUP1, BANF1, BCL2L12, BCS1L, BYSL, CCDC86, COASY, DCPS, DCTPP1, DDOST, DDX56, DOLK, DPAGT1, DPH2, DPP3,
EBP, EEF2KMT, EIF3I, EIF6, ERAL1, GANAB, GAR1, GMPPA, GORASP2, GSS, HGH1, HMBS, HSD17B10, IFRD2, INTS14, IPO4, ITPA, JAGN1, LRRC42, MANF, METTL1, METTL13, MOGS, MPDU1, MPV17L2,
MRPL37, MRPL9, MRPS2, MYDGF, NOB1, NSDHL, PDIA4, PDIA6, PIGO, PIGT, PIGU, POLD2, PPIB, PRDX4, PRMT5, PSMB4, PSME3, REEP4, RNF26, RPN1, RPN2, RRP9, SARS2, SCAMP3, SDF2L1,
SEC13, SEC61A1, SF3B4, SHMT2, SIGMAR1, SLC25A5, SLC35A2, SLC35B2, SLC52A2, SLC5A6, SNRPA, STOML2, STT3A, SURF4, TARBP2, TCTN3, THOC6, TMED9, TMEM147, TMEM161A, TMEM214, TMX2, TUFM, VPS25, YIF1A,
ZBTB9
